Organism: Homo sapiens
Source: Harmonizome dataset HMDB Metabolites of Enzymes
Set type: metabolite
Association: protein-metabolite associations by manual literature curation
Measurement: association by literature curation

Genes (34):
APOA1, APOA4, APOA5, APOB, APOC3, APOE, CD36, CEL, CES1, CETP, CPT1A, CPT1B, CPT2, DGAT1, DGAT2, LIPA, LIPC, LIPE, LIPF, LIPG, LPL, MGLL, MOGAT1, MOGAT2, MOGAT3,
MTTP, P4HB, PLB1, PNLIP, PNLIPRP1, PNLIPRP2, PNPLA3, PNPLA4, SLC27A1

Set: TG(20:4(5Z,8Z,11Z,14Z)/20:3n6/22:2(13Z,16Z))
Link: http://www.hmdb.ca/metabolites/HMDB54211
